# TG(20:2n6/22:0/o-18:0)

Organism: Homo sapiens
Source: Harmonizome dataset HMDB Metabolites of Enzymes
Set type: metabolite
Association: protein-metabolite associations by manual literature curation
Measurement: association by literature curation

Genes (34):
- MTTP (microsomal triglyceride transfer protein)
- LIPA (lipase A, lysosomal acid type)
- CPT2 (carnitine palmitoyltransferase 2)
- APOB (apolipoprotein B)
- APOA1 (apolipoprotein A1)
- MOGAT1 (monoacylglycerol O-acyltransferase 1)
- CPT1B (carnitine palmitoyltransferase 1B)
- CD36 (CD36 molecule (CD36 blood group))
- LIPC (lipase C, hepatic type)
- PNLIPRP2 (pancreatic lipase related protein 2 (gene/pseudogene))
- MOGAT3 (monoacylglycerol O-acyltransferase 3)
- PNLIP (pancreatic lipase)
- LIPE (lipase E, hormone sensitive type)
- P4HB (prolyl 4-hydroxylase subunit beta)
- MGLL (monoglyceride lipase)
- DGAT1 (diacylglycerol O-acyltransferase 1)
- APOA5 (apolipoprotein A5)
- APOA4 (apolipoprotein A4)
- PLB1 (phospholipase B1)
- CPT1A (carnitine palmitoyltransferase 1A)
- CES1 (carboxylesterase 1)
- PNLIPRP1 (pancreatic lipase related protein 1)
- LPL (lipoprotein lipase)
- APOE (apolipoprotein E)
- PNPLA3 (patatin like domain 3, 1-acylglycerol-3-phosphate O-acyltransferase)
- CEL (carboxyl ester lipase)
- SLC27A1 (solute carrier family 27 member 1)
- LIPG (lipase G, endothelial type)
- CETP (cholesteryl ester transfer protein)
- APOC3 (apolipoprotein C3)
- LIPF (lipase F, gastric type)
- PNPLA4 (patatin like domain 4, phospholipase and triacylglycerol lipase)
- MOGAT2 (monoacylglycerol O-acyltransferase 2)
- DGAT2 (diacylglycerol O-acyltransferase 2)

Link: http://www.hmdb.ca/metabolites/HMDB53341
